Organism: Homo sapiens
Source: miEAA, NPInter mature

microRNAs (143):
- hsa-miR-1-3p
- hsa-miR-100-3p
- hsa-miR-106a-3p
- hsa-miR-106b-3p
- hsa-miR-1180-3p
- hsa-miR-1183
- hsa-miR-1184
- hsa-miR-1197
- hsa-miR-124-3p
- hsa-miR-1253
- hsa-miR-1264
- hsa-miR-1266-5p
- hsa-miR-127-3p
- hsa-miR-1296-5p
- hsa-miR-130a-3p
- hsa-miR-130b-3p
- hsa-miR-135a-3p
- hsa-miR-140-3p
- hsa-miR-142-3p
- hsa-miR-15b-5p
- hsa-miR-16-1-3p
- hsa-miR-17-3p
- hsa-miR-185-3p
- hsa-miR-18a-3p
- hsa-miR-18b-5p
- hsa-miR-1913
- hsa-miR-1914-3p
- hsa-miR-19a-3p
- hsa-miR-19b-1-5p
- hsa-miR-205-3p
- hsa-miR-205-5p
- hsa-miR-206
- hsa-miR-208a-3p
- hsa-miR-208b-3p
- hsa-miR-20a-3p
- hsa-miR-20b-3p
- hsa-miR-21-3p
- hsa-miR-2113
- hsa-miR-2117
- hsa-miR-214-5p
- hsa-miR-218-1-3p
- hsa-miR-218-2-3p
- hsa-miR-223-3p
- hsa-miR-23a-3p
- hsa-miR-23b-3p
- hsa-miR-2909
- hsa-miR-298
- hsa-miR-299-3p
- hsa-miR-301a-3p
- hsa-miR-301b-3p
- hsa-miR-302a-3p
- hsa-miR-302b-3p
- hsa-miR-302c-3p
- hsa-miR-302d-3p
- hsa-miR-302e
- hsa-miR-3117-3p
- hsa-miR-3119
- hsa-miR-3128
- hsa-miR-3129-5p
- hsa-miR-3140-3p
- hsa-miR-3142
- hsa-miR-3171
- hsa-miR-320a-3p
- hsa-miR-320b
- hsa-miR-320c
- hsa-miR-320d
- hsa-miR-324-3p
- hsa-miR-330-3p
- hsa-miR-331-3p
- hsa-miR-338-3p
- hsa-miR-339-5p
- hsa-miR-362-3p
- hsa-miR-3666
- hsa-miR-367-3p
- hsa-miR-371a-3p
- hsa-miR-372-3p
- hsa-miR-373-3p
- hsa-miR-374a-3p
- hsa-miR-374b-3p
- hsa-miR-376c-3p
- hsa-miR-382-5p
- hsa-miR-4257
- hsa-miR-4267
- hsa-miR-4280
- hsa-miR-4287
- hsa-miR-4295
- hsa-miR-4299
- hsa-miR-4302
- hsa-miR-4306
- hsa-miR-432-3p
- hsa-miR-452-3p
- hsa-miR-454-3p
- hsa-miR-4644
- hsa-miR-466
- hsa-miR-488-3p
- hsa-miR-493-3p
- hsa-miR-493-5p
- hsa-miR-498-5p
- hsa-miR-499a-3p
- hsa-miR-500a-3p
- hsa-miR-500b-5p
- hsa-miR-501-3p
- hsa-miR-506-3p
- hsa-miR-511-5p
- hsa-miR-518a-3p
- hsa-miR-519d-3p
- hsa-miR-520a-3p
- hsa-miR-520a-5p
- hsa-miR-520b-3p
- hsa-miR-520c-3p
- hsa-miR-520d-3p
- hsa-miR-520d-5p
- hsa-miR-520e-3p
- hsa-miR-520f-3p
- hsa-miR-522-3p
- hsa-miR-524-3p
- hsa-miR-526b-3p
- hsa-miR-527
- hsa-miR-542-3p
- hsa-miR-545-3p
- hsa-miR-548g-3p
- hsa-miR-548p
- hsa-miR-551b-3p
- hsa-miR-5590-3p
- hsa-miR-573
- hsa-miR-577
- hsa-miR-590-3p
- hsa-miR-593-3p
- hsa-miR-600
- hsa-miR-613
- hsa-miR-616-3p
- hsa-miR-618
- hsa-miR-622
- hsa-miR-623
- hsa-miR-662
- hsa-miR-744-3p
- hsa-miR-760
- hsa-miR-874-3p
- hsa-miR-888-3p
- hsa-miR-922
- hsa-miR-93-3p
- hsa-miR-942-5p
- hsa-miR-943

microRNA set: BAMBI
